# salivary gland cavitation

Organism: Rattus norvegicus
Source: Gene Ontology annotations
Aspect: biological process
Evidence codes: ISO sequence orthology

The process in which the solid core of salivary epithelium gives rise to the hollow tube of the gland.

Genes annotated directly: acts upstream of or within, ISO (6):
- Cdh1 (cadherin 1)
- Eda (ectodysplasin-A)
- Edar (ectodysplasin-A receptor)
- Nfib (nuclear factor I/B)
- Shh (sonic hedgehog signaling molecule)
- Tgm2 (transglutaminase 2)

Identifier: GO:0060662
Synonyms: salivary gland invagination
Parent terms: is a tube lumen cavitation; part of salivary gland morphogenesis
